# ITPKA IDG kinase ARCHS4 coexpression

Organism: Homo sapiens
Source: Enrichr library ARCHS4 IDG Coexp
Set type: genes whose expression correlates most with the named gene across public RNA-seq samples
Resource: http://amp.pharm.mssm.edu/archs4

Genes (299):
VXN CHN1 TOM1L2 PCDHGC5 LRP3 RNF208 KCNJ4 PDZD4 UNC5A CLSTN3 TEF FRMPD4 THRA MAP3K10 HRH3 ATP2B2 EPHB6 MAP1A SLC8A2 CPNE6 B4GAT1 SYN1 YWHAG SNPH STMN3
SPARCL1 APLP1 NRSN2 SCN1B PRRT2 NACC2 STXBP1 MAPK8IP1 ANKRD24 GALNT17 CACNG3 RAPGEF4 RNF187 PRKAR1B KCNJ9 ARHGEF4 SLC17A7 KCNT1 KCNQ2 ABR KCNIP3 RP5-1187M17.10 GNAO1 DNAJC6 LMTK1
HPCA NYAP1 PTGDS CAMKK2 DDN GABBR2 MGAT5B ADGRB2 CDK5R2 PRRT1 PCYT2 STX1B SH3GL2 TMEM151B RBFOX1 ATP13A2 PITPNM3 SPTBN4 RAPGEFL1 ATP1A3 CPLX1 PHYHIP KCNC3 LYNX1 IGSF8
IQSEC3 SYT1 SEPTIN5 ATP1A1 CHD5 NPTXR PRKCZ KNDC1 KIFC2 TSPAN7 PPP3R1 AK5 DIRAS1 VAMP2 SOWAHA GAS7 SLC22A17 DLG4 CEP170B MAPRE3 RPH3A TMEM130 MTURN PALM RUNDC3A
GABBR1 KIF5A CTXN3 CAMTA2 KCNS1 CHRM1 HDAC11 MAPK8IP2 PNMA8B ARHGDIG PHF24 MAPK8IP3 ENTPD6 TPRN ITPK1 CERS1 ITM2C STX1A SHANK1 EXTL1 C1orf115 ELFN2 CLEC2L RAB3A PAQR6
SPTBN2 NSMF SRCIN1 ATP2B3 LGI3 CCK GRIN1 CA11 NDRG2 CABP1 SMIM10L2A RAP1GAP CDH22 SOHLH1 PLEKHB1 AGAP3 CAMK2A ANKRD34A SNAP91 DIRAS2 KCNH3 ZNF365 DNM1 NRXN2 ADAM11
AC255361.1 KCNC2 GPRC5B NGB TTBK1 FBXL16 SH3GLB2 RASGRF1 FBXO2 NCDN CAMKK1 PDE2A CLSTN1 NDRG4 MTSS2 KIF3C SV2A TOLLIP SERPINI1 SPRN ABCA2 HABP4 CEND1 CHST1 CAMK2N1
PKD1 SYN2 LMTK3 SNCB GABARAPL1 ABHD8 GNA11 MGAT3 PIP5K1C ASPHD1 HCN2 KCNH1 DAB2IP FAM163B NRGN CAMK2B TMEM151A ATXN7L3 HPCAL4 ADCY1 DNAJB2 CKMT1B LRTM2 PDXP CADM3
SEPTIN8 KIF1A ADORA1 DCTN1 SLC6A7 FBXO41 IQSEC2 CLIP3 KLC2 GABRD EPB41L1 SV2B OPCML ENHO GRIN2C SCAMP5 ICAM5 PACSIN1 NCS1 AGAP2 ARNT2 PRKCG KCNA2 SYP PPFIA4
TLE5 PNCK SNAP25 HAPLN4 RIMS3 PI4KA ENC1 SLC27A4 CASKIN1 PPP2R2C SPRYD3 SYNGR3 ARHGEF25 SMIM43 DLGAP1 SLC25A23 SCN2B SYNGR1 UNC13A RIMS4 PNMA3 IDS RAB6B NPTX1 BCL2L2
FAM131B HSPA12A ASPNAT DUSP8 SULT4A1 MINK1 TUBB4A AIFM3 CRTC1 DGKZ DLGAP3 MPPED1 SYT7 C11orf87 PPFIA3 CNTNAP1 GABRA1 CPLX2 B3GAT1 SLC12A5 CALM3 DAGLA PSD BSN TMEM59L
KIAA0513 SLC6A17 HTR5A WBP2 VSNL1 ARF3 SLC25A22 JPH4 GIT1 YWHAH FAIM2 GDI1 RAB11FIP4 CALM1 NAPB JPH3 BRSK1 TPPP OLFM1 TCEAL6 SMIM10L2B MT3 NXPH3 CALY
